Organism: Xenopus laevis
Source: Gene Ontology annotations
Aspect: biological process
Evidence codes: IMP mutant phenotype

Genes annotated directly (1):
- insm1.L (insulinoma associated 1 L homeolog): acts upstream of or within, IMP PMID:19705447

Further genes annotated to more specific terms (1):
sox17a.L

GO term: endodermal cell differentiation
The process in which a relatively unspecialized cell acquires the specialized features of an endoderm cell, a cell of the inner of the three germ layers of the embryo.
Identifier: GO:0035987
Synonyms: endoderm cell differentiation
Parent terms: is a cell differentiation; part of endoderm formation
Child terms with annotated genes: endodermal cell fate commitment (1)
